negative regulation of skeletal muscle tissue development
Bos taurus, Gene Ontology annotations

Any process that stops, prevents, or reduces the frequency, rate or extent of skeletal muscle tissue development.

Identifier: GO:0048642
Synonyms: down regulation of skeletal muscle development; down-regulation of skeletal muscle development; downregulation of skeletal muscle development
Parent terms: is a negative regulation of striated muscle tissue development; is a regulation of skeletal muscle tissue development
Regulates: negatively regulates skeletal muscle tissue development
Aspect: biological process
Evidence codes: IEA electronic annotation; ISS sequence or structural similarity

Genes annotated directly (1):
- TGFB1 (transforming growth factor beta 1): involved in, IEA; ISS
